Organism: Danio rerio
Source: FishEnrichr library Phenotype GeneRIF
Set type: genes linked to the term through PubMed papers that mention both

Genes (12):
dlx3b, fgf10a, fgf10b, fgf3, fgf8a, foxi1, pax2a, pax8, rln1, sox2, sox3, sparc

Gene list: otic placode
